# pulmonary valve leaflet

Organism: Mus musculus
Source: Alliance of Genome Resources curated wild-type expression
Aspect: anatomical structure

Genes expressed here (5):
- Bmp2 (bone morphogenetic protein 2): (TS23, immunohistochemistry) PMID:21749862; (TS25, immunohistochemistry) PMID:21749862
- Cyp26b1 (cytochrome P450, family 26, subfamily b, polypeptide 1): (TS26, RNA in situ) PMID:35364055
- Lum (lumican): (TS23, RNA in situ) PMID:9606218
- Pdgfra (platelet derived growth factor receptor, alpha polypeptide): (TS23, RNA in situ) PMID:7502236
- Sox9 (SRY (sex determining region Y)-box 9): (TS25, immunohistochemistry) PMID:21749862

Identifier: EMAPA:18629
Parent terms: is a cardiac valve leaflet; part of pulmonary valve
